Organism: Homo sapiens
Source: DisGeNET, all sources
Class: Disease or Syndrome

Score 0.3 or more (1):
- SOX9 (SRY-box transcription factor 9)

Score 0.1 to 0.3 (2):
- LAMA2 (laminin subunit alpha 2)
- SOX9-AS1 (SOX9 antisense RNA 1)

Score below 0.1, mostly text-mined (65):
SRY, ANKH, DAG1, JAK2, ANK1, SRA1, POMT1, POMT2, SOX8, BCR, CAPN3, TGFB1, ACTN3, ALPL, BGN, VPS51, CAD, CHKB, COL1A1, COL2A1, COL6A3, ACE, DMD, FKTN, FGFR3,
GJA1, HOXB@, HOXB1, HOXB2, HOXB3, HOXB4, HOXB5, HOXB6, HOXB7, HOXB8, HOXB9, IFNA1, IFNA2, IFNA13, IGF2R, ITGA7, LAMB1, LGALS4, LMNA, MPI, PDGFRB, PPARG, ROM1, SGCA, ST3GAL4,
SOX4, SOX10, SOX11, SRC, STAT3, TIMP1, VAV1, CCDC6, DYSF, TNFSF11, SOX21, SOX6, CD177, FKRP, B4GALNT2

Disease: CAMPOMELIC DYSPLASIA
UMLS: C1861922
